uroporphyrin-III C-methyltransferase activity
Schizosaccharomyces pombe, Gene Ontology annotations

Catalysis of the reaction: uroporphyrinogen III + 2 S-adenosyl-L-methionine = precorrin-2 + 2 S-adenosyl-L-homocysteine + H+.

Identifier: GO:0004851
Parent terms: is a C-methyltransferase activity; is a S-adenosylmethionine-dependent methyltransferase activity
Aspect: molecular function
Evidence codes: IBA biological aspect of ancestor; IEA electronic annotation

Genes annotated directly (1):
- met1 (uroporphyrin methyltransferase): enables, IEA; IBA
